Organism: Rattus norvegicus
Source: Gene Ontology annotations
Aspect: biological process
Further genes annotated only to more specific terms: 547
Evidence codes: IEA electronic annotation; IEP expression pattern; ISO sequence orthology; ISS sequence or structural similarity

Genes annotated directly (37):
- Crh (corticotropin releasing hormone): involved in, IEP PMID:16925589
- Hcrt (hypocretin neuropeptide precursor): involved in, IEP PMID:32619610
- Dnmt3b (DNA methyltransferase 3 beta): involved in, IEP PMID:26509893
- Prl (prolactin): involved in, IEP PMID:26509893
- Ccl5 (C-C motif chemokine ligand 5): involved in, IEP PMID:11388697
- Smad3 (SMAD family member 3): involved in, IEP PMID:31628824
- Setd7 (SET domain containing 7, histone lysine methyltransferase): involved in, IEP PMID:26509893
- Apc (APC regulator of WNT signaling pathway): involved in, IEP PMID:18945221
- Mapda (N6-Methyl-AMP deaminase): acts upstream of or within, ISO
- Ggt1 (gamma-glutamyltransferase 1): involved in, IEP PMID:6113606
- Bhmt (betaine-homocysteine S-methyltransferase): involved in, IEP PMID:25684186
- Dnmt1 (DNA methyltransferase 1): involved in, IEP PMID:26509893
- Mtr (5-methyltetrahydrofolate-homocysteine methyltransferase): involved in, IEP PMID:21121936
- Msn (moesin): involved in, IEP PMID:26350089
- Mapk1 (mitogen activated protein kinase 1): involved in, IEP PMID:21790671
- Abcb1a (ATP binding cassette subfamily B member 1A): involved in, IEP PMID:29978425
- Ca3 (carbonic anhydrase 3): involved in, IEP PMID:25684186
- Tgfbr1 (transforming growth factor, beta receptor 1): involved in, IEA
- Drd2 (dopamine receptor D2): involved in, IEP PMID:29205397
- Atg7 (autophagy related 7): involved in, IEP PMID:24226028
- Adra2a (adrenoceptor alpha 2A): involved in, IEP PMID:26121187
- Cps1 (carbamoyl-phosphate synthase 1): involved in, IEP PMID:25684186
- Fkrp (fukutin related protein): acts upstream of or within, ISO
- Abcg2 (ATP binding cassette subfamily G member 2): involved in, IEP PMID:29978425
- Hdac4 (histone deacetylase 4): involved in, IEP PMID:26509893
- Sigmar1 (sigma non-opioid intracellular receptor 1): involved in, IEP PMID:29205397
- H6pd (hexose-6-phosphate dehydrogenase (glucose 1-dehydrogenase)): involved in, IEP PMID:17122334
- Ehmt2 (euchromatic histone lysine methyltransferase 2): involved in, IEP PMID:26509893
- Cacna1c (calcium voltage-gated channel subunit alpha1 C): involved in, IEP PMID:27905406
- Mecp2 (methyl CpG binding protein 2): involved in, IEP PMID:26509893
- Htr1a (5-hydroxytryptamine receptor 1A): involved in, IEP PMID:26899441
- Fkbp5 (FKBP prolyl isomerase 5): involved in, IEP PMID:27709495
- Zfp212 (Zinc finger protein 212): acts upstream of or within, ISO
- Nr3c2 (nuclear receptor subfamily 3, group C, member 2): involved in, IEP PMID:16925589
- Glra1 (glycine receptor, alpha 1): involved in, ISS; ISO
- Hdac2 (histone deacetylase 2): involved in, IEP PMID:26509893
- Nr3c1 (nuclear receptor subfamily 3, group C, member 1): involved in, IEA

GO term: response to alcohol
Any process that results in a change in state or activity of a cell or an organism (in terms of movement, secretion, enzyme production, gene expression, etc.) as a result of an alcohol stimulus.
Identifier: GO:0097305
Parent terms: is a response to oxygen-containing compound
Child terms with annotated genes: response to vitamin B1 (3); response to methanol (1); response to prostaglandin E (37); response to ethanol (348); response to cycloheximide (8); response to corticosterone (51); response to cortisone (4); response to cortisol (11); response to cholesterol (44); response to indole-3-methanol (8); response to prostaglandin D (7); response to mercaptoethanol (2); cellular response to alcohol (183); response to rapamycin (11); response to camptothecin (6); response to dehydroepiandrosterone (4); response to 11-deoxycorticosterone (2); response to aldosterone (34); response to forskolin (32); response to phorbol 13-acetate 12-myristate (29)
